Carnitine palmitoyl transferase II deficiency, myopathic form ORPHA:228302
Homo sapiens, Enrichr library Orphanet Augmented 2021

Set type: genes associated with a disease
Resource: http://www.orphadata.org/

Genes (101):
- ABCC6 (ATP binding cassette subfamily C member 6)
- ACAD10 (acyl-CoA dehydrogenase family member 10)
- ACADS (acyl-CoA dehydrogenase short chain)
- ACAT1 (acetyl-CoA acetyltransferase 1)
- ACOX1 (acyl-CoA oxidase 1)
- ACY1 (aminoacylase 1)
- AIFM1 (apoptosis inducing factor mitochondria associated 1)
- AKR7A3 (aldo-keto reductase family 7 member A3)
- ALAS1 (5'-aminolevulinate synthase 1)
- AMACR (alpha-methylacyl-CoA racemase)
- BKGD (beta-keto-L-gulonate decarboxylase)
- BPNT1 (3'(2'), 5'-bisphosphate nucleotidase 1)
- C3orf85 (chromosome 3 open reading frame 85)
- C8G (complement C8 gamma chain)
- CCL15 (C-C motif chemokine ligand 15)
- CES2 (carboxylesterase 2)
- CES3 (carboxylesterase 3)
- CLRN3 (clarin 3)
- CLYBL (citramalyl-CoA lyase)
- CNGA1 (cyclic nucleotide gated channel subunit alpha 1)
- COQ8A (coenzyme Q8A)
- CPT2 (carnitine palmitoyltransferase 2)
- CYP2B6 (cytochrome P450 family 2 subfamily B member 6)
- CYP2C18 (cytochrome P450 family 2 subfamily C member 18)
- CYP2C19 (cytochrome P450 family 2 subfamily C member 19)
- CYP3A4 (cytochrome P450 family 3 subfamily A member 4)
- DHRS7B (dehydrogenase/reductase 7B)
- DHTKD1 (dehydrogenase E1 and transketolase domain containing 1)
- DIO1 (iodothyronine deiodinase 1)
- EHHADH (enoyl-CoA hydratase and 3-hydroxyacyl CoA dehydrogenase)
- ENTPD5 (ectonucleoside triphosphate diphosphohydrolase 5)
- ESRP2 (epithelial splicing regulatory protein 2)
- ETFA (electron transfer flavoprotein subunit alpha)
- ETFDH (electron transfer flavoprotein dehydrogenase)
- F11R (F11 receptor)
- F9 (coagulation factor IX)
- FABP1 (fatty acid binding protein 1)
- FAM151A (family with sequence similarity 151 member A)
- FCAMR (Fc alpha and mu receptor)
- FRRS1 (ferric chelate reductase 1)
- FUCA1 (alpha-L-fucosidase 1)
- FZD5 (frizzled class receptor 5)
- GBA3 (glucosylceramidase beta 3 (gene/pseudogene))
- GRTP1 (growth hormone regulated TBC protein 1)
- GSR (glutathione-disulfide reductase)
- GSTZ1 (glutathione S-transferase zeta 1)
- HMGCL (3-hydroxy-3-methylglutaryl-CoA lyase)
- HMGCS2 (3-hydroxy-3-methylglutaryl-CoA synthase 2)
- HOMEZ (homeobox and leucine zipper encoding)
- HSD17B4 (hydroxysteroid 17-beta dehydrogenase 4)
- IDH1 (isocitrate dehydrogenase (NADP(+)) 1)
- IDH2 (isocitrate dehydrogenase (NADP(+)) 2)
- LDHD (lactate dehydrogenase D)
- LPCAT3 (lysophosphatidylcholine acyltransferase 3)
- LRG1 (leucine rich alpha-2-glycoprotein 1)
- LRRC31 (leucine rich repeat containing 31)
- MARVELD3 (MARVEL domain containing 3)
- MCCC1 (methylcrotonyl-CoA carboxylase subunit 1)
- MCCC2 (methylcrotonyl-CoA carboxylase subunit 2)
- MCRIP2 (MAPK regulated corepressor interacting protein 2)
- MED18 (mediator complex subunit 18)
- MGST2 (microsomal glutathione S-transferase 2)
- MLYCD (malonyl-CoA decarboxylase)
- MMAB (metabolism of cobalamin associated B)
- MOGAT2 (monoacylglycerol O-acyltransferase 2)
- MTND4P20 (MT-ND4 pseudogene 20)
- NAT2 (N-acetyltransferase 2)
- NR0B2 (nuclear receptor subfamily 0 group B member 2)
- NR1H3 (nuclear receptor subfamily 1 group H member 3)
- PAFAH2 (platelet activating factor acetylhydrolase 2)
- PCCB (propionyl-CoA carboxylase subunit beta)
- PCK2 (phosphoenolpyruvate carboxykinase 2, mitochondrial)
- PCTP (phosphatidylcholine transfer protein)
- PDSS2 (decaprenyl diphosphate synthase subunit 2)
- PECR (peroxisomal trans-2-enoyl-CoA reductase)
- PNPO (pyridoxamine 5'-phosphate oxidase)
- PPA2 (inorganic pyrophosphatase 2)
- RBM47 (RNA binding motif protein 47)
- SHMT1 (serine hydroxymethyltransferase 1)
- SLC17A4 (solute carrier family 17 member 4)
- SLC25A13 (solute carrier family 25 member 13)
- SLC25A47 (solute carrier family 25 member 47)
- SLC28A1 (solute carrier family 28 member 1)
- SLC31A1 (solute carrier family 31 member 1)
- SLC37A4 (solute carrier family 37 member 4)
- SLC51A (solute carrier family 51 member A)
- SPRYD4 (SPRY domain containing 4)
- SUOX (sulfite oxidase)
- TARS2 (threonyl-tRNA synthetase 2, mitochondrial)
- TAT (tyrosine aminotransferase)
- TKFC (triokinase and FMN cyclase)
- TMEM82 (transmembrane protein 82)
- TMPRSS2 (transmembrane serine protease 2)
- TTC38 (tetratricopeptide repeat domain 38)
- UGT1A3 (UDP glucuronosyltransferase family 1 member A3)
- UGT1A4 (UDP glucuronosyltransferase family 1 member A4)
- UGT2B10 (UDP glucuronosyltransferase family 2 member B10)
- UGT2B15 (UDP glucuronosyltransferase family 2 member B15)
- UGT2B17 (UDP glucuronosyltransferase family 2 member B17)
- UGT2B4 (UDP glucuronosyltransferase family 2 member B4)
- ZG16 (zymogen granule protein 16)
